# intracellular (part 2 of 3)

Organism: Homo sapiens
Source: Harmonizome dataset COMPARTMENTS Text-mining Protein Localization Evidence Scores
Set type: cellular component
Association: protein-cellular component associations from automated text-mining of biomedical literature
Measurement: association by text-mining

The living contents of a cell; the matter contained within (but not including) the plasma membrane, usually taken to exclude large vacuoles and masses of secretory or ingested material. In eukaryotes it includes the nucleus and cytoplasm. (Gene Ontology, GO_0005622)

Genes, continued:
BCAR1, WASL, SEPTIN7, VPS35, SUMF2, ALDH3A1, GP6, MYCL, EPHB3, DNAJA1, ING1, CPT2, STX5, CYP2C8, KRT4, ETFA, ITGAE, EGLN3, CLEC3B, RB1CC1, WDR5, MGST1, MRS2, TAFAZZIN, C9orf72,
TBX5, SH3BP5, ARID1A, ACTN1, CCL22, SYT2, CPSF3, AKR1C4, HCN1, PHF12, TCIRG1, SLC3A2, HCN4, APOH, SRM, BAIAP2, HLCS, GJA8, ANK2, HPD, SYNE1, FRS2, ATXN7, TNFRSF18, ECI1,
ACAA2, KCNE1, CHMP4A, RPH3A, KMT2B, ANOS1, PIK3CB, SERPINA7, PHGDH, IL6R, TCL1A, CLPX, FADS2, SCAI, PLIN5, ERF, NACA, MSX1, NR1D1, NCOA3, SPAM1, IFITM1, GSAP, SMURF2, SRPRA,
GRIN2C, DSG3, ELF3, TACR3, KLK15, APLP1, P4HTM, STARD13, GALR2, RUVBL2, TNKS, ACTR2, SLCO1B3, KLK1, IRF5, FKBP3, NHERF2, PADI4, EED, SCNN1G, GLE1, WNT10B, NFKBIZ, RAB40AL, TRRAP,
DISC1, SLC10A2, AK2, EFS, H1-0, NCR1, SLC16A2, RAP1B, KRT15, MMP12, CERT1, VAMP1, GIPC1, FCER1A, IGFBP5, CTCFL, PPP1R1B, CLTC, TMPRSS2, SYNM, SRSF3, LDHAL6B, DLST, ENO3, PDP1,
NCS1, PON1, RNASET2, UROD, A4GALT, EEF2K, H2AZ1, HMGN1, PPP3R1, FKBP7, DRD4, DCTD, CCL7, IFT122, ORAI3, SUPT6H, HSF4, PIAS3, CENPA, NADK, GM2A, H1-2, GRB10, PTPN2, ASIC1,
ANK3, STX8, STX3, TLK2, LSM1, CACNA1B, IKBKE, SNX1, CD1C, NDC80, KLK4, DAND5, ARHGAP18, RPSA, EIF3A, GYPA, RABEP1, MAPK11, RLN3, NBPF10, SLC16A1, RPS8, RAPGEF4, ASPM, GGA1,
CDK11A, SLC24A1, KIR2DL1, IPO7, POMP, CACNA1G, RASD1, CDC16, USP14, CCL4L1, BTG2, IHH, MANF, PLCZ1, DLL4, SYT7, NTN1, RPL4, HDAC7, HCRTR1, TXNL4B, CEP290, MANBA, SNAI1, PEX19,
TENT4A, PPOX, DMRT1, DCPS, OXSM, TRPM6, HPS1, EXOC7, RAD23A, ACP1, SERPINB3, SEL1L, NLRP7, PEX2, DCP2, ATP5IF1, EN1, NTRK1, MLPH, DYNC1I2, CHRD, GAS6, BLM, HUS1, PCSK1,
MAP3K11, BCAT2, HDAC8, EFNB1, WIF1, IFNA17, MAP3K7, BCAT1, GPANK1, FKBP6, TIMP3, PTPRN, ARAF, ZW10, NUPR1, GP5, HTR2C, RPLP0, TLN1, MUSK, TRIP10, GPR176, GPD1, CAND1, SNRPD1,
CYP27A1, PDGFA, NCR3, EIF2AK1, IL16, FANCM, IFIT1, ENTPD2, HMGCS2, RRM2B, HAS2, ATRIP, KCNQ2, FKBP9, PCSK2, SNCG, MAT2A, CHRFAM7A, UPP1, AHRR, NPFF, SHANK3, PAEP, SLC16A7, TRIM25,
H3C13, H3C14, H3C15, RBBP4, LSP1, PDCL, TACR2, WIPI1, TAB1, PDE1A, NR2F1, MAGEA3, HAP1, ATP6V0A2, CDON, ADRM1, INPP5D, DR1, DIO1, COMP, PTGIS, ANGPTL4, RAPSN, PNN, ACOT7,
SHC2, NR1H2, OPN4, XPO5, TNP1, PEX1, DTYMK, UGT2B7, IL24, CD177, MCPH1, VAV2, SOST, SLC12A1, NBN, FUT3, ALPI, CDCA8, EGLN2, S100A2, ELAVL4, BRD2, RPL10AP3, TRHR, WNT2,
IDH3A, NPSR1, CXCL13, CCL4L2, COL2A1, ASPSCR1, PRKCA, F10, KCNK9, TRPV3, FCER2, SCTR, AMPD2, HMGN2, PSMC5, YES1, LRP8, SNCB, CDC73, SORL1, LUM, WWTR1, ADRA2B, MLC1, UVRAG,
ALOX12, KLF6, TRIM28, PPP1R9B, RGMA, ADGRV1, RAD51C, MYRF, SLC38A2, LTBR, F7, SLC22A1, CTBP2, IDH3G, NMS, PDS5B, CAPN10, TNNT1, UNC13A, DCD, TPPP, DTNA, CBARP, ZNF436, ABCB6,
SFRP2, EXOC2, TRIB3, FAM20C, BAG6, NOCT, MLLT1, TNFRSF14, CHMP4B, LEMD3, NPRL3, DNAJC6, TAS1R3, NIT1, CIDEC, TFCP2, RAB10, PSD, MYO1B, FBXO5, KDM6A, UBR5, NEUROG3, PEX6, ITGAV,
UPRT, AMY2A, HARS1, MLST8, AMBP, CLIC4, LATS2, ENPP2, MCRIP2, CPN1, PBRM1, ITPA, GSTM3, SCO2, PIM2, ZNF79, CLEC2A, VSX2, KNL1, SEC24B, PLA2G7, PLCD1, UBE2A, LYVE1, TARBP2,
RHAG, KCNH2, KIR2DL3, AMPD1, METTL13, SLC17A8, TNFRSF21, DGAT2, BMP6, SCNN1A, CHAF1A, TTL, RFXANK, SRPK1, CHM, ZNF346, SYN2, NOL3, NUMBL, HLA-DQA1, STN1, GRAP2, BOC, CCNH, RNF4,
CNOT8, CACNA1H, ELL, CRTC2, GJA4, NHP2, AASDHPPT, AP2B1, MIR17, KLRG1, IL22, GLIS2, TOLLIP, DST, KLF5, IMPA1, SLC6A6, ANTXR1, CALCRL, SLC40A1, GALR1, TARS1, NDEL1, RHOA, KHSRP,
CCNA1, PSMD10, BCL6B, ACVR1B, BHMT, GDI2, VCAN, MAML1, GCKR, CRY2, NKX2-2, F11R, PCTP, ABCG5, PAK4, TSPY3, TSPY10, ESPN, MFF, RALGDS, RNPEP, CHFR, TANK, NME1, GAPDHS,
ARC, PCSK7, RAP1GAP, KAT2A, METAP1, EBF1, MIER1, SLC25A19, PSMB1, BRWD1, C19orf48P, DAPK1, KCNK2, RNF168, BIK, CAPN1, PSMB8, CD8B, SOAT1, XRCC5, TERF2, ASPN, SUFU, MACF1, SNAPIN,
CDH11, ELN, MC2R, ANKRD1, TBXAS1, GATA1, FLII, ADH1B, FOXP1, SNAI2, MED12, BLNK, TACC3, ECT2, NAAA, USP5, BGN, SCX, HMMR, CDAN1, ADH4, ADCY3, OS9, LARGE1, NPAT,
HIP1, MPV17, MUTYH, TNFRSF13C, GJA5, HSPG2, WASH6P, DAZ2, NBR1, SEC63, SALL4, NUP62, PPID, GLG1, MYO10, PKHD1, AQP8, BSCL2, HDLBP, APOLD1, MT3, AGAP2, S100A12, MYL1, SFTPD,
WASHC1, SLC25A4, PER3, AKR1C2, SRP9P1, SRP9, RORC, ANXA3, DHRS2, RPS15, PPARGC1B, CYS1, BLVRB, TLE1, CHPF, PCDH15, IFIH1, FLT4, KIF2C, TTPA, ZNF44, NDN, SERPINA2, LIPA, SEPSECS,
MGLL, ZP4, GET3, MCM5, RRAS, ABO, DPYSL5, KCNJ4, MIR146A, SEPTIN9, TGS1, NT5C1A, FRZB, NEU2, PALLD, SENP1, SUOX, ADCY1, SECISBP2, XPNPEP1, ATOH1, UBE2V2, GADD45G, DIAPH3, CDH13,
DBT, PITX1, RTN4R, CEBPE, RPS7, FANCI, HHAT, NLRX1, NT5C2, EHD1, CCNG1, ZNF629, KRT2, UNC93B1, ZNF569, ZNF763, ZNF501, CCNC, PCGF2, GHRHR, NCOA6, WASH7P, MAPK7, PDE7A, SPTBN1,
PSMA2, CLN5, PRCC, CAND2, EPS8, TGFBI, DNMT3L, CYP24A1, GNPTAB, POU2F1, UGGT1, COQ9, UCK2, TXNL1, ATP5F1E, OXCT1, SLC9A6, RASGRP1, DPT, DAZ1, GRIN2D, ESX1, NEDD8, RPS5, NT5C,
SOX4, ITCH, PHEX, TNFRSF10A, CARD9, KSR1, HEY2, TIMM44, ADAM12, GJA3, TNPO1, PROCR, CDC5L, HLA-DRB4, VPS72, AMT, SLC4A2, SGTA, VARS1, ERG, CERK, SGCA, CLN6, PTK6, UIMC1,
PTPN22, NLRP12, LGALS9, KDM6B, OBSCN, SMC5, CD28, WDFY2, MT1A, BLOC1S6, EFNA1, KLRC3, EGR3, DEFB1, CCR4, TCF12, SSTR4, RPS17, FKBP8, GCNT2, RAB27B, ACADS, NSMF, IFITM3, RPL10,
OSTC, RAB3B, BRIP1, LIMK2, CARD8, RXRB, LYST, AACS, MAZ, ICAM2, MMP25, EDEM1, RHOQ, DOT1L, POU4F1, KLRA1P, RBP4, SLC9A5, EHMT1, TCEA1, ZFX, OR10A4, PVR, TFG, EXOC6,
DCXR, TRPM5, SAMM50, SERPINB9, SLCO1C1, LIM2, SNAP25, ROS1, CHN2, DCSTAMP, FIG4, MSMB, NBPF1, ATL1, MSLN, GPT2, NDUFS4, ADCY9, CDO1, MPST, CD248, UBQLN1, WIPF2, GP9, COX6CP4,
P2RY11, PPAN-P2RY11, AKT3, FYB1, CD244, GGPS1, CLN8, CORO1A, QKI, MYO5B, HOPX, ATG4B, MTERF1, VANGL2, ZFYVE9, APCS, PSME1, BID, TEK, RPN1, FCER1G, CYP17A1, FLOT2, PCYT1A, CDKN2B,
RBL2, GNS, DLX5, HNRNPF, APLNR, DAD1, NR2F6, PTPRZ1, ESCO1, CLDN3, PGLYRP1, CLINT1, SNRNP40, ESD, RECQL4, CYFIP2, GH2, EBAG9, SBDS, INVS, FOLR2, XAF1, RGS7, NKX2-5, FAU,
PAF1, SRRM2, PNPLA6, DSTN, LPAR2, GIT1, PTPRF, ERO1A, KLK11, MAFG, RPS10, SLC4A3, FADS1, CBR3, ARHGDIB, PEX3, AGL, RHCE, PIF1, SS18, RACGAP1, BTG3, HMGCS1, PMS1, MERTK,
GRHL1, OAS1, DEPTOR, WNT10A, SIAH2, UCK1, CXCR5, DENR, KDM5C, S100A7, MYH10, AATF, SLC25A27, CACYBP, TFIP11, ABCD3, GNRH2, RPS6KA3, MIR145, PTGDR2, TNFRSF12A, USH1C, PLK3, SEPTIN4, GRB7,
RGS3, SALL1, TMTC1, CPS1, NAA10, GMPS, TFF2, ST6GAL1, TSPY1, CAMK2A, IL12B, SPN, HRK, SPRY2, RND3, BIRC7, BLVRA, TENT2, USE1, SDS, TRAF4, MTAP, MCM10, IFNL3, UGDH,
STK25, GPR135, MAPRE1, SHOX, SLC30A4, COX17, NACA3P, TAMALIN, GP1BA, SHB, ACYP2, EOMES, SNHG12, SULT2B1, SIX3, BMP15, ABCD2, CWC15, ACYP1, HOXA1, KCNAB1, MAP1A, GART, SYNJ1, DCP1A,
BBS1, TNPO3, VAV3, CD151, YBX3, CKAP2, EARS2, SLC31A1, ATP5F1B, TMSB10, APOA2, INPPL1, ZNF185, DTL, PCCA, SLC25A6, CENPH, PSCA, SRSF5, MAST4, NMUR2, WNT7A, GLRX2, ATP13A2, KLK6,
SDCBP, IFNA21, ATG14, DVL3, RALB, IGFBP2, HSD17B10, HLA-DRB5, UCKL1, FGF23, CDX1, STAM, SMAD9, TET2, UNK, DGKA, PAX4, TBCE, ELP3, PPL, UCN3, NOTO, BAK1, LONP1, CFL2,
SHC1, AHNAK, RIMS1, ENG, PEG3, DCLRE1C, CNGB1, LAMB2, EPGN, DRD3, ADORA3, ATP6AP1, EIF4A3, ITGA6, MORF4, CTNNA2, RER1, HLA-DQB1, GRIA3, DIO3, ALDH1L1, VPS4B, DHX8, PTPRB, SRP72,
SFTPA1, NCK1, RSPO1, PANK1, KRT83, ACOX3, AKAP12, NUCB2, TIE1, GANC, TAF1, VPS11, SFRP4, WDHD1, FZD2, CPOX, CLCN5, RPL12, EREG, CTSZ, ACADVL, PKP1, ADCY5, OPRK1, TREX1,
RNMT, GABARAPL1, MAPRE2, NCK2, GCSH, RTKN, RPL7A, GNB3, ASMT, ERP44, SNX9, CAMK1, FZD7, RNASEH1, FOXC1, SIGIRR, DCLK1, ABCG8, MAF1, PSMB4, DNASE1L3, FLAD1, PLSCR1, ATP2B4, RPL29,
GPC1, PIKFYVE, ALCAM, NCOR2, HRH3, NARS1, PDIA6, RPS13, EXTL3, RAMP2, PTPRN2, DKK3, ZFP36, FFAR4, EPAS1, PMP2, NCBP2, SSRP1, YWHAG, NPC1L1, CIRBP, OLIG1, STXBP3, TAF15, FZR1,
GDA, CGN, NUDC, SLCO4A1, LDB1, WNT3, CRYBB2, SLC37A4, GBE1, FLCN, SULT1B1, CR2, RPS18, PLCB2, PDHB, GABPB1, OSGEP, NOX5, BMF, KIR3DL2, ENAM, SLC1A1, NUP107, GRIK4, LPP,
OCA2, UBE2C, RPL14, MTF1, HNRNPM, DNAJB6, GGA3, SMARCE1, BCL11A, NAA50, TPM4, RPS6KB2, SYT4, CETN1, FOXC2, RIPK3, PDCD5, TSC22D3, RPL19, ASH2L, MCL1, BLMH, TSPAN16, CRTC1, IFIT2,
MRM2, CUL4B, C3AR1, CA10, MTHFD1L, GUCA1B, IRF8, STK26, EP400, CLDN11, TIAL1, BRD3, MST1, UBR1, APH1A, HOXA5, UBE2L3, PIK3R2, NDRG2, NAT2, SCO1, NLRC5, SF1, UPK3A, AFF2,
MAP6, RGS16, CHL1, SIK2, RPS18P12, B4GALT1, GREM2, CYP2A13, PIK3CD, HLA-DPB1, PLEC, OSCAR, ADAMTS13, IRAK3, ENPP1, PPM1D, INSIG2, LSM4, SLC22A6, PRDM2, BTNL2, CITED2, IGHV1-2, ADRA2C, KIR3DL1,
RND1, DDX20, TRIM63, HIVEP3, HLA-DQB3, GPD2, SSH1, DLAT, SUB1, WDR20, RAMP1, MYL6, PDZK1, KLKB1, CALU, EIF2B1, SMC2, SDHAF2, ADNP, ATP6V0C, AJUBA, THBS4, SAFB, PSMA1, RAB43,
GTF2H4, EXT1, PARN, PIK3R4, ERAP2, CPSF4, IMPDH2, SIX1, GBP1, PGM3, SSBP1, GPR119, NDUFB9, STX7, TNK2, MAGOH, MIR221, PDE6B, FOXH1, GZMK, HAGH, KIF3B, TFB2M, FZD4, HINT1,
HSPA2, SIGLEC10, MPI, SPINK1, UPF2, ID4, CHKB, TMPO, CSTF2, DYRK1B, PAK2, DUSP5, EVL, IL4I1, NCF4, MSH4, BBS4, NOP58, GSK3A, FGF9, XRN1, BICD1, HAL, CD72, DNPH1,
TEAD2, RRN3, TMPRSS11D, COX5B, KRT3, FOXD3, TBX3, HSD17B2, SFPQ, UBE2E3, USP2, KRT6B, IGF2BP1, SATB2, USP1, MAGOHB, PALS1, PTH2, GPR55, TARP, PPFIA1, NAB2, SOX3, ARF5, RRBP1,
MSL2, GNMT, VTI1B, F12, TICAM1, SPR, FANCF, UBQLN2, DAPK3, SMOX, BNIP3L, GRM8, VRK1, AAAS, MRI1, ICMT, ACAT2, MARCKSL1, RGS5, EN2, CHD7, SEPTIN2, B4GALNT1, SUN1, STK3,
H1-6, STRA8, NDUFS7, DSC3, MON1A, TP73, RORB, SMS, KTN1, DYNLRB1, SV2B, MTO1, FGF5, MLNR, E2F5, HES1, OFD1, FERMT3, ATP5F1A, NLRP2, FCGR3A, TPCN1, DHPS, ING3, NTHL1,
KCNJ16, BRMS1L, PSME4, NOP56, MATR3, GNPDA1, CFAP20, NUB1, NEDD9, BTD, CCL18, SEC23B, BORA, TNIP1, SLC7A5, GJB3, LSS, CCDC62, ADD2, TMOD1, PLTP, DSE, SRA1, PBK, RPA3,
PRIMA1, PIM1, NEUROG1, MTA2, STX16, JARID2, COL17A1, UCN2, PALB2, SNW1, ATP5PF, SYTL4, CCNE2, SLC27A2, MAFB, PTGFR, DHX15, E2F6, PHF20, MAP3K20, AMPD3, KIF2A, RNPS1, RPA1, HOXB1,
LTA4H, RABAC1, UBP1, GPR68, ACOX2, SETD7, CD70, RYK, KIFC1, GLYATL1, EXOSC4, PSMD9, EDN2, APOD, STAG2, IL12RB1, NOP10, DIS3, MATN3, TOM1, BRMS1, KLF9, CST7, HGFAC, CHRM1,
SCIN, NEU3, SMARCC2, EPB41L1, NUF2, RNF2, UBA2, CPA1, CETP, IL21, RAMP3, CPLX2, REG3A, POU2F3, PARVA, ART1, ABL2, PRKCSH, UCHL5, HCCS, NLK, NR1D2, EIF4EBP2, TIPARP, GAS2,
FERMT2, NDUFA13, KPNA3, VKORC1, SH2B3, PLA2G2D, RPGRIP1L, APOBEC3A, FBL, DSG2, BMX, TPCN2, CCL1, VAMP4, PPM1A, NQO2, IRAK2, SUPT4H1, SESN2, ANP32A, RAPH1, PPP1R8, SULT1A2, UNC13D, SYCP1,
AOC2, SHARPIN, IL6ST, MYO15A, SLC2A12, SIX5, RAB4A, COMMD1, SERPINF2, OCM2, ARNT2, PIAS2, CDC23, TMC6, LITAF, BMPR1A, DCLK3, TFB1M, PTPRJ, GRIN3A, GNB1, PTPRA, NPHP1, PGLS, HPCA,
EML4, CATSPER1, RGMB, FXR1, PRPF8, TIGAR, C1QTNF5, CFI, UBE2G1, ADCY7, ZP1, ALDH5A1, SLC29A2, ACRV1, PON2, SLC26A3, NAGPA, AGR2, CHEK2, ARL2, TFR2, APOBEC3B, DTNBP1, PCDH8, ACP5,
MC5R, UMPS, AVPR1A, LMX1B, KRTAP11-1, SLC5A8, AKAP17A, CUL7, SLC9A9, POP4, DAAM1, MMACHC, PEX16, CPAP, WNT7B, HSD17B1, CCT4, CRB1, PICALM, FABP9, TDP1, FERMT1, SLC12A7, MAN1A1, NUP88,
MDM4, PSME2, PPAT, PPFIA3, CCS, LSR, TIMM8A, ABCC5, RAB38, GNB5, CABP1, DEDD, SMARCAL1, RAB35, PSMB9, PRDM1, PCBD1, PREB, FXYD5, SOX1, ING4, MCM6, SLX4, NFASC, SELENBP1,
ERC1, ORAI2, NEU1, HSD3B2, FBN2, PRDM16, FKTN, CREB3L3, PLS3, LRPPRC, NLN, DOCK5, KCNK10, CPLX1, SMC1A, GOLGA3, FAF1, ALS2, VDAC3, CYTH2, H1-3, ALDH18A1, PSMA4, JDP2, RXFP3,
S1PR5, ABCE1, ACD, DDAH1, CTPS1, PSMC3, SRP14, STT3A, CHMP2B, GPAM, SGCD, COPA, VPS29, PTPRR, ING2, DYNC2H1, ATF5, PLIN4, MTSS1, ASPA, SHANK2, MAML2, RBCK1, NR2E1, EIF3F,
AK5, EPB41L2, HBP1, NRTN, AHI1, CD84, WWP1, ANTXR2, HYAL2, HUWE1, VPS28, KPNB1, CDH4, SYT3, GOLGA4, EPN1, CAPN7, AKR7A2, ACADM, TSFM, CNGA3, FANCL, HNRNPA3, TRO, ST14,
FSHB, GET4, POLRMT, TUBB2A, DARS2, S100A13, TET1, GYG1, PANK2, ODF1, AURKC, MNDA, DRD1, DGKZ, TAF1L, IGBP1, ANO2, PSTPIP1, COPS2, AQP7, AGPAT2, SMG1, CRYGC, PLXNB1, SLC30A5,
REXO2, DARS1, KIF17, REM1, DFFB, KIF1B, WNK4, SOX11, CIAPIN1, RAB6A, LY75, HSPH1, RTN3, USP8, HOXA10, SWAP70, LYPLA1, AIP, B4GALNT2, DDX24, VEGFB, HIF1AN, RPS26, NAPSA, MBD4,
INF2, RASGRF1, CLCN7, RMI1, HOMER2, MXI1, POU3F2, SKIC2, TJP3, KAT7, SLC26A2, PDE4C, CKAP4, CTNNA1, DLGAP5, KLK2, NID1, PNMA1, PKP2, IL9, SHKBP1, CHI3L1, ASCC3, PGRMC2, GRK5,
SEC62, ADCY4, SNED1, SMR3B, SEMG1, ARF4, AHCYL1, DNAJB9, SLAMF1, ATP2B3, EDF1, CNOT7, DIAPH1, NOC2L, PLA2G15, KDM5A, DDN, DCC, KCNIP4, GLRA2, SLC30A8, FAH, HJURP, ARSD, DMTN,
RARRES2, ARPC3, NEIL1, APEX1, LMAN2, KIF20A, IPO13, POLD1, GPNMB, PGM2, RBM14, RFX5, AKR1B10, CPD, CYP4A11, ELOVL4, USP18, RBM4, AKAP8, DDX1, DHRS4, REM2, CHD3, PAX9, HOXB4,
EML1, ATG13, HIP1R, JPH2, MYO1G, SLC30A3, NSD2, CRYBB1, MIR223, REEP5, MTRR, CCR8, ERLEC1, STRAP, FN3K, CCNG2, DUX4L6, ADGRL1, NPAS4, MKKS, HRC, TSNAX, BACE2, HOXB7, NFIL3,
VMP1, PRPH2, RXRG, MYCBP, BCL2A1, AQP9, GLRX5, SCG3, UBE2B, SLC25A18, ART3, SEPTIN6, HDX, LCAT, RPL21, CD226, APOA4, DUSP3, SUCLG1, CLK1, UCHL3, PLAAT4, KCNG1, COG2, BANP,
RTN1, H1-4, OTUB1, HTR2A, ZFR, YJU2B, HIPK3, DDOST, SLC3A1, MRC2, TREX2, DEAF1, ATG4C, DDX4, PAIP2, RAB11B, DHCR24, NEBL, POU2AF1, KLK8, RAB13, OAZ2, ABCA12, CNTFR, CNTN3,
TLE5, FXR2, ASCL2, CCL15, CPA3, TWIST2, RNF34, NMNAT1, ACIN1, HSH2D, FIS1, TTK, SLC2A8, SYNCRIP, HNRNPH1, KIRREL1, TNFSF9, TBC1D4, FTCD, BHLHE41, CHMP6, BCL11B, MCFD2, SERPIND1, PACSIN1,
YWHAH, SARDH, CLNS1A, RAB32, DENND2B, FANCB, RAD54B, RPL35A, MZF1, SHD, BHLHE40, SLC26A6, NTRK2, RSF1, CNGA2, IGLL5, FZD6, LXN, HRH4, EPRS1, PRSS21, IL31RA, DLC1, AS3MT, PCYT1B,
PIR, PTF1A, GSTO1, TEP1, GCNT1, ADAM9, CACNA1A, BTAF1, KIF5A, ARL13B, PLAA, PSMC1, PCMT1, RPL9, ABHD5, IL17C, SMC6, ANKRD2, XPOT, KCNA6, GPAT3, APOA5, TPH2, NHEJ1, DUSP4,
MAP3K12, LAMP3, TCN1, SLC39A4, GPX7, RGS14, ATP6V0A4, DRAM1, PTOV1, MLF1, NOB1, EDC3, SCNN1B, MRPL13, CARD11, SLC35B2, NECTIN2, SIVA1, WNT6, YWHAZ, LGALS7B, DUSP8, CHST14, ARHGAP21, SLC39A2,
KRIT1, SLC39A6, UBE2E1, CYP51A1, DSC2, RPS24, CLASP2, MINK1, SRSF10, OCM, ROBO1, NDUFS3, SHANK1, CDR2, MTMR2, IRS4, SAA2, NUTM1, PITPNA, FGF3, PDE6D, HYLS1, CTNND2, CD3E, RPL36,
FHOD1, TRPM1, ASF1A, ZNF77, NEK8, KIF15, RBMY1A1, RCHY1, GOLIM4, CYP4V2, HTATIP2, CYP8B1, HLTF, RAB18, PSMD7, MBD2, NLGN1, BCKDK, DBP, ORMDL3, NHS, DDAH2, ABCA2, SLC22A8, RPL26,
ABCB7, PSMA6, ABCC10, PHLPP1, F13A1, TIPIN, RPS4X, SH3TC2, NRP2, SLC4A8, ATAD2, ACVR2A, TNFRSF8, MPEG1, CAVIN1, GAMT, PIK3R1, PLAUR, P2RY1, ZIC3, PINX1, NEK6, MBL2, WNT2B, RBM3,
HACL2, GRB14, ACADL, CDK19, HHEX, ACVRL1, PLAG1, SULT4A1, S1PR4, ADAM2, POU3F4, BACH2, LAMA2, NPHP4, ZFYVE1, COG8, TRIP6, ACTL6A, ELOVL6, TNKS2, GABRB3, CBFA2T3, FSTL3, WTIP, AKAP9,
CYP26B1, GPR17, CLEC4M, SH3GL1, CCDC88A, RPS4Y1, MYL12B, HSPB6, TCOF1, SPAG11B, FZD5, CMAS, RAB3C, BRDT, SRL, SIM1, CHMP3, MAP1S, STRN, SRP68, SHPK, LIN28B, STRBP, AKAP3, MAX,
CXCL3, ENY2, DPP9, PRPF3, SNX2, CXCL16, SNN, CSE1L, CCT5, TECR, INSL3, MICB, OSMR, BLK, MAGEA1, PDE2A, PADI2, TPD52, RTF1, EIF3C, NAV1, THOC1, UBN1, OTOF, PSMA5,
COPB2, SIX2, ATP13A1, SF3A2, LINS1, ETFDH, EEF1A2, SFRP5, PCP2, ITPKB, CDK5RAP2, CREB3L1, PMM2, MRPL58, SLITRK1, MYOM1, MED28, PEX5, CITED1, SLC27A4, EXOC5, GNAZ, ADD3, EPHA3, TXK,
SDC3, CASP5, RFK, KDM4A, LIN7A, NPAS2, ATAD5, UCHL1, MAPKAPK5, ALDH1A2, INPP5B, RECQL, RPL8, NRDC, FBN1, CXCL6, UBE2T, CDH3, NEDD1, H3-5, MBOAT2, APBA3, AADAT, TRA2B, CRMP1,
PHIP, PIM3, CTSV, CNDP2, IKZF1, DCAF1, PPAN, PSG9, RAB25, DNAI1, SPAG11A, CFP, PLA2G5, KLK10, ITSN1, CENPT, SPAG6, DPYSL3, TIMM17A, HOXC8, DUX4L8, FCF1, WDR77, GCM2, ETF1,
GPS2, TNNI1, FRMD6, LTB, MTUS1, LST1, GZMH, MMAA, MIR210, TTF1, SART1, EIF4A1, PSPC1, BLOC1S2, ENTPD4, PEG10, FPR3, TLR10, ECE2, EIF3H, COX10, ABCG4, SLC35A1, CLEC4A, USO1,
TBR1, AMY1C, RPS9, AMY1A, AMY1B, POLG2, FEV, GATM, SPEG, CPSF6, FMN2, NOXO1, SLC46A1, ANXA11, RD3, GSTZ1, RHBDL1, SCGN, OVGP1, MAD2L2, TNFRSF25, HEPH, PRKCD, MSH5, UBE2D4,
NEK9, GAK, CFAP410, EYA1, RANBP3, GALT, PTPRG, COX8A, KNTC1, ATP5MC3, NAGS, SORBS1, KEL, SLC23A1, WASF3, PLAGL2, RECQL5, WDR1, SRCAP, UROS, HACD3, FOXN1, LETM1, WHRN, PEX12,
ANAPC11, SPOP, NXN, AMER1, RGS1, CD8A, SPIN3, KRT75, RNF20, GORASP2, RIN1, GDI1, RPGRIP1, FBXO43, ARL6IP5, MSI1, PLCB4, BRD7, EIF3E, GLUD2, MYBL1, FGFRL1, STIL, UBR2, PDLIM5,
SLU7, POLA1, KHDRBS3, SEMA4D, HLA-F, IPMK, HCG4P11, EGR4, PARL, SIX4, DHCR7, RPS15A, TNFRSF13B, CNTN1, TRIM32, BCO1, SMYD3, SSX1, NMUR1, CPB2, SRSF9, MYH3, ASAP1, RNF112, C4A,
SUCLA2, PSG5, SIGLEC14, ACADSB, EIF3CL, C1S, DMGDH, PEMT, STYK1, ITGA3, GGA2, P2RY14, RPS20, RPL34, FOXE1, VPS25, PLBD2, CRBN, PODXL, CPEB4, SLCO2B1, PIP4K2A, EIF2B2, NASP, PUM2,
NFE2L1, BCOR, HIF3A, TAX1BP1, RIC8A, PRKACA, RUVBL1, SP8, LAX1, SELENOW, BATF, ALOX15, CD274, DFFA, CIP2A, ADAM15, CCAR2, EEF1B2, LGALS8, DPYS, CDH6, MSRB2, PDE1C, APOC2, EXOSC8,
POP5, ECHS1, GOPC, CSAD, MYO9B, WRNIP1, MVD, ZFPM2, CNTNAP1, BMAL1, SUMF1, SLC8B1, MICU1, SLC9A2, GKN2, KIF5C, HBG1, KRT12, MAP4K1, TAS1R1, PDE10A, UBE2M, GOT1L1, KIF7, BAG4,
RPS3A, GPR39, CBX7, TARS2, MYH4, CNR2, NMBR, IL23A, CCN4, PARP3, TBX2, OPN3, BEX2, ETNK1, COLEC12, PKD2L1, POU4F3, RND2, APOL1, LPCAT3, RANBP9, LY9, HERC2, CD37, GLRXP3,
CSNK1D, APTX, LSM2, RPL30, SPRR1B, NLRP6, SLC39A8, RXFP1, CHORDC1, ELOA, PSMA3, GOSR2, FUCA1, CRADD, PMVK, LBP, VEZF1, CELF2, PRKCI, XRN2, MRTFB, TCERG1, GGN, CIDEB, FKRP,
NUCB1, ATP1A1, CMKLR1, PDGFD, CCNK, CHD8, CISD1, MPDZ, DPP8, RREB1, PHC1, AKTIP, APOBEC3C, G0S2, ANKRD11, FBXO7, RBM15, DACT1, DMBT1, AK3, CDKN3, RASSF5, ANKK1, RBM10, CD52,
BAZ2A, MAFF, FOXA3, CPEB3, WWP2, DOCK2, MYL9, SAV1, TIMM22, CES2, PPP1R13L, RCE1, HCLS1, CCL3L1, HOXC13, RHOT1, TIMM9, NR2C1, PACS1, NEK1, PDE12, EME1, PITX3, MAP3K8, NPL,
EBNA1BP2, ERAS, CLCN2, CXXC5, NCAN, SLC12A6, XG, ATP5MC2, PEX13, GAS1, TRHDE, MAGT1, CEP152, MED4, RAB21, RPP30, GDF2, SPA17, KDM5B, LEFTY2, TRIM15, MAN2C1, JPT1, KDM2B, MMP20,
COQ2, NCBP1, ATP5MC1, MT1X, PI4KB, FHL1, MAP4K2, PROP1, SCN1A, H3C1, SNX27, NFU1, PRKAG2, GABARAPL2, GCNT4, SLC45A2, SART3, IGKV3-20, ARR3, MTHFS, DOK1, PDIA4, GPR4, POLB, TMEM245,
LHX2, MTPAP, LHFPL5, GAB1, DUSP16, LTC4S, ASIC2, IPO5, G6PC3, CD200, ZBP1, ATAD3A, ACSL4, MYLK2, PAPPA, GLYAT, NEO1, GDAP1, CD53, COX11, TFEC, SELENOF, PLXNA1, PAM16, CEP135,
PPM1G, STX1B, CHST3, DCAF6, PBX2, CSNK1E, TBX22, CAPRIN1, HCAR2, CHIA, HAS3, ARSL, DIAPH2, HERC5, TRIM27, EFTUD2, DPM1, DUOXA1, NEUROG2, PQBP1, SPTBN2, RPL27A, TIMM10, CST6, PHLDA1,
NANP, FNDC3A, PSMC4, SOX6, GCAT, GLTP, TRIM26, NKRF, DDX17, BASP1, EPHB4, HYAL1, ENPP3, TRIO, UGT2B10, UGT2B15, LY6E, HOXA2, STARD4, ARPC2, AMOT, ZNF224, SLC22A2, NXT1, CDY1B,
ELMO1, AMHR2, MCRS1, ATP8B1, KIN, AP3B1, BRAP, NPW, GEN1, HES3, GPR83, DLX1, ARL3, BDH2, PITPNB, HIC1, SNRK, BEX1, CRYBA1, RAB5C, ARHGEF2, IFT57, ATG10, FEZ1, DDO,
NBPF8, IGFBP6, NKX6-2, MRO, NDP, CEACAM5, BNC1, ATRN, ANAPC5, MYLIP, BNIP2, USP4, SHC3, CASP14, AFM, GALE, FARSB, MAP3K1, SON, SEMA6C, H3C6, NNMT, SSPN, PRKAA1, CACNA1C,
PAAF1, SND1, RPE, RPL15, MAD2L1, STON2, H3C3, H3C10, DYRK2, FIP1L1, MAPK10, TFDP3, PTPN9, CDR1, SP110, LSM14A, PATJ, PITPNM1, APOBEC2, SV2C, PRMT3, TREM1, PLCB3, LCE3C, POU4F2,
HSPB7, SESN1, BAAT, RPLP1, AIMP1, KDM4B, PHOX2A, CLEC4C, GALM, TUBA1C, STRADA, OPA3, ONECUT1, LOXL2, MIRLET7B, CREB3L4, RAB34, DNAJC10, LHX3, OSTM1, COPB1, ADORA2B, SLC34A1, GALR3, UGT2B4,
RGS19, ACBD3, PRAME, CHRM4, KIF18A, GPSM1, RPL6, SVIL, GABRG2, GOLGA2, LIPG, ATE1, MKLN1, PRND, CAD, MED13, RYBP, IGLV2-8, GATA5, BTF3, VTA1, RPN2, SUV39H2, TRIM10, PUF60,
SMPD3, NDE1, LEO1, DAZAP1, AMBRA1, HES6, NSMCE2, ARHGAP4, OPLAH, ADM2, STAM2, JAZF1, EHD2, IL33R, BAMBI, DOLK, SEC14L2, AMBN, SIM2, HPN, EHF, NUP133, ADAM22, ADH7, TACSTD2,
MSR1, PEX10, HLA-DOB, PSMD3, ZWINT, XPR1, SPEN, COPE, KCNQ3, GNPTG, RGS6, PSAT1, CEPT1, EIF4A2, CLEC1B, PRKD2, MBD1, ARID1B, CLMP, KDM3A, GPR15, CDK5R1, CC2D1A, FANCE, KMO
